# Chitosome

Organism: Homo sapiens
Source: Harmonizome dataset COMPARTMENTS Text-mining Protein Localization Evidence Scores 2025
Set type: cellular component
Association: protein-cellular component associations from automated text-mining of biomedical literature
Measurement: association by text-mining

An intracellular membrane-bounded particle found in fungi and containing chitin synthase; it synthesizes chitin microfibrils. Chitin synthase activity exists in chitosomes and they are proposed to act as a reservoir for regulated transport of chitin synthase enzymes to the division septum. (Gene Ontology, GO_0045009)

Genes (388):
MLPH, TYR, TYRP1, OCA2, RAB27A, PMEL, SLC45A2, DCT, MYO5A, TMEM219, SLC24A5, GPR143, MLANA, TPCN2, MC1R, MYRIP, LRMDA, ANKRD27, SYTL2, RAB38, VAMP7, RAB32, IL13RA2, MREG, RAB27B,
KIF13A, MYO7A, MITF, MYO5C, HPS3, SGSM2, STX12, RPH3A, HPS5, HPS6, CHI3L1, MYH14, SYTL4, ADPRHL1, TSPAN10, MYO5B, RAB1A, SYTL5, POMC, BLOC1S6, RAB11A, SAC3D1, AGFG1, HPS4, TRPM1,
SYTL1, RAB17, LGI3, SYTL3, RABIF, ABTB1, PARD3, RAB22A, EDNRB, RAB8A, RAB6A, RUSC1, MFSD12, RUNDC3A, EXOC4, DENND5A, RACK1, RAB36, DRC11L, CD63, HAS3, CTBS, MYO6, RAB40C, ATP7A,
BLOC1S3, CHIT1, CHIA, EXOC7, RAB5A, EXOC3, CSHL1, SPIRE2, RAB3D, ADCY2, RAB3A, ERC1, RAB9A, EXOC6, STX7, CLIC2, EXOC5, LRRC14B, SOX10, TRAPPC9, FBF1, CDKN2A, MYO10, LAMP1, SBK3,
CTNNB1, RPH3AL, GPNMB, RAB2A, KRTAP15-1, EXOC2, ARF1, POLA2, GPM6B, HPS1, LYST, WDR31, EXOSC5, EXPH5, BLOC1S5, MGRN1, CLEC19A, DCTN1, BACE2, TNFSF18, ADCY1, MYADML2, PHF24, DDX18, ASB18,
FRMD7, EXOC8, USO1, STX8, FUT7, LAMP2, LTF, SPIRE1, KITLG, CDC42, MCOLN3, PRICKLE1, PCDHGA5, PLEKHM2, EDN2, IL13, RAB7A, PMCH, SNAP23, DNAH8, PRKD1, SBK2, ATP12A, ATP4A, RAB3IL1,
MADD, TRAPPC10, ITCH, AP1M1, GOLPH3, FMN1, WAS, USF1, EEA1, MYH7B, PTPN23, AKT1, STAM, RER1, TOM1, CLDN16, ARL4A, CLCN7, BTBD8, TRMT44, SNX1, SDCBP, TRAPPC6A, KIF5B, TMEM233,
CTNS, TPCN1, PAX3, BLOC1S4, JKAMP, BRAF, GAPDH, OR2A4, CD8A, MNT, SLC6A12, TGFB1, SYNGAP1, ADI1, MYC, KRT39, GSTA2, ST6GALNAC1, TNF, VAX1, PIKFYVE, STX4, PALM2AKAP2, DENND4B, CLEC7A,
SLC25A13, NAPSA, CSRNP3, NOL4L, MGST1, ATP1A4, EDN3, MAP1LC3A, CANX, OPTN, PREB, VPS4A, CYTH1, INS, KRTAP11-1, WIPF1, CYP26B1, IL13RA1, LRRC38, CA14, FBRSL1, TPM1, EDN1, DTNBP1, KIT,
GNPNAT1, ZNF608, TP53, MTOR, RAB42, AHCY, PAH, RAB4A, UTS2R, PCBD2, PDCD4, TNRC18, VAMP8, PIK3CB, IL1R2, SLC35F3, RALY, RAB31, PIK3CG, TFRC, CREB1, PAICS, VAMP2, KRT82, ATP1A3,
CALM3, CORO7-PAM16, IFNG, KRT84, TRAPPC3, LEF1, DAB2, RASD1, MARCHF11, CLSTN1, HHATL, LENG8, SEPTIN7, BAMBI, HAO1, VTI1B, THSD7B, CALML4, CALML6, CALML5, CALML3, PIM2, ADCY10, TMIGD2, PTEN,
VPS36, POTEF, DNAJB7, PIK3CA, PRKD3, PRKD2, NRAS, RALYL, MC5R, USP6, PWWP2A, CHD7, DUSP29, SEC16A, PRSS58, CD44, IL6, PPP1R14A, PTGDR2, AKAP1, CLINT1, SPANXB1, PTAFR, PAGR1, IGDCC4,
DPP6, ERVMER34-1, CHRM4, FZD9, ZYG11A, GOLGB1, CRABP1, UNC13D, AREL1, GPER1, SLA2, CDC16, CLTCL1, AP3M1, WNT6, ARHGAP36, CTLA4, SDC2, PDLIM2, CDH15, TRMT11, WNT7A, PKD1, ACHE, GAGE1,
YIPF7, ATF7, RAB9B, KRT26, AMACR, RABGGTA, RASGRP1, HAS2, GNAO1, ARF6, VPS8, GIPC1, SEC13, STARD13, PXDNL, PXDN, RAB7B, IL1B, SEMA6A, MED9, TUBB2B, EFS, YKT6, IRF4, PAMR1,
PALM3, KRT6C, IL4, CLTC, SMYD4, RCE1, SMPD2, ECSCR, PTGS2, GCAT, BCL2, RAB35, BFAR, HLA-A, MUC1, NSF, FOXD3, KIF20A, QRFPR, BLOC1S2, EGFR, CMTM7, WNT4, STX5, HS3ST4,
CD274, NR4A3, DCP1B, FIBCD1, VWF, GAK, RBM28, CD4, KRT78, SOX5, SNX4, SLC35D3, POU3F2

Link: http://amigo.geneontology.org/amigo/term/GO:0045009
